Hbp1 (high mobility group box transcription factor 1)
Mus musculus, DoRothEA

Confidence scale: A (highest, curated) to E (lowest, predicted from motifs or co-expression)

Confidence C, negative mode of regulation (37):
Mxi1, Gtf2i, Vps26a, Rnf38, Gabarapl2, Topors, Phpt1, Tlk1, Herc3, Aff1, Kank1, Rnf13, Cited2, Ppm1a, Mif, Smarca2, Nipbl, Sin3a, Ercc1, Arid1b, Hectd1, Ppm1d, P3h4, Cln6, Sqstm1,
Cdk19, Gna13, Elf2, Map1lc3b, Foxo3, Jmjd1c, Arid5b, Ehd1, Lrch1, Ncf1, Pja2, Klhdc2

Confidence C, positive mode of regulation (1):
Runx1
